PRPF3 (Homo sapiens): relations recorded in MSigDB transcription factor motif sets

PRPF3 has its expression controlled by EGR1; EGR2; EGR3; EGR4; NRF1; SP1.